Organism: Homo sapiens
Source: miEAA, miRTarBase mature

microRNAs (23):
- hsa-miR-3156-5p
- hsa-miR-3689d
- hsa-miR-377-5p
- hsa-miR-4310
- hsa-miR-455-3p
- hsa-miR-4695-3p
- hsa-miR-548aa
- hsa-miR-548ap-3p
- hsa-miR-548as-3p
- hsa-miR-548at-3p
- hsa-miR-548ay-3p
- hsa-miR-548t-3p
- hsa-miR-6086
- hsa-miR-6134
- hsa-miR-6499-3p
- hsa-miR-6516-5p
- hsa-miR-6716-5p
- hsa-miR-6787-3p
- hsa-miR-6807-5p
- hsa-miR-6851-5p
- hsa-miR-6880-5p
- hsa-miR-7157-5p
- hsa-miR-7847-3p

microRNA set: KLHL30
